# HOMEOSTASIS MODEL ASSESSMENT OF INSULIN RESISTANCE (DIETARY FACTOR INTERACTION)

Organism: Homo sapiens
Source: Enrichr library GWAS Catalog 2025
Set type: genes mapped to variants associated with a trait
Resource: https://www.ebi.ac.uk/gwas

Genes (16):
- AGBL1 (AGBL carboxypeptidase 1)
- ANKH (ANKH inorganic pyrophosphate transport regulator)
- ARHGEF7 (Rho guanine nucleotide exchange factor 7)
- CFI (complement factor I)
- CLSTN2 (calsyntenin 2)
- CRACR2A (calcium release activated channel regulator 2A)
- GAR1 (GAR1 ribonucleoprotein)
- HTR1A (5-hydroxytryptamine receptor 1A)
- MAP3K1 (mitogen-activated protein kinase kinase kinase 1)
- NRG3 (neuregulin 3)
- PARP11 (poly(ADP-ribose) polymerase family member 11)
- SCP2D1 (SCP2 sterol binding domain containing 1)
- SERP2 (stress associated endoplasmic reticulum protein family member 2)
- SLC22A23 (solute carrier family 22 member 23)
- SNX29 (sorting nexin 29)
- SPAG16 (sperm associated antigen 16)
